# TNNI3K (TNNI3 interacting kinase)

Organism: Homo sapiens
Source: KEA3, STRING library
Content: functional partners from STRING

Associated proteins (936):
PHOX2A, SLC11A2, LRRC10, ZFYVE19, SPNS2, EFNA3, CHMP2A, FLII, UBE2I, PTPRH, RHOA, OMG, LRRC4B, TUB, ITSN1, KCNU1, PIM2, SEC23A, PTPN20, CRYM, RGS9, YWHAG, NRXN3, PAK5, ARL11,
PLCB1, UBE2A, TSSK1B, ARL5C, FSCN3, AGRN, PIANP, RHEB, LEFTY2, PVALB, YWHAQ, OS9, TMOD3, RGS12, SIL1, GDF15, YWHAH, OR10S1, MIB1, CABP1, TPM3, GRAP, NPPB, INS-IGF2, RAB9B,
BMP15, TUBGCP2, XRCC3, NEGR1, FKBP1C, PLCZ1, SCN9A, ATXN2, RGS4, KCNJ9, CADM2, IGF2, SH2D1B, EFNA2, TPTE2, EOMES, STK11, WHRN, CHRM3, FOXA1, LRP1B, SH2D1A, ETNK2, PDZD11, SCGN,
FKBP2, SPTBN4, PLCG1, EGFLAM, GSK3B, NME8, SNRPC, PARD6A, PASK, GDF2, NAIP, DMC1, GRAPL, WASF2, CAMK2A, KCNIP4, GDF3, DERL3, PPP2R5D, HHATL, AIP, TLE1, PARD3, IQSEC3, PTPN22,
KANK3, PPEF2, GAS7, PTPN13, LRIG2, IPCEF1, PDZD7, NRAS, SHC3, SGK3, FN1, ANK3, SAMSN1, UBE2D3, MRAS, UBE2J1, MAPK4, MRPL16, FKBP5, HADHB, HACE1, PPP1CC, NTF4, MPDZ, AZI2,
BUB1B-PAK6, CYTIP, FKBP3, RAB11B, LNX2, NUDT3, MYL3, ARL1, SMARCD3, PLCD3, TRIB3, TMOD1, NODAL, RAB2A, FAM174C, RAB12, RHOBTB1, SYN1, TAMALIN, UBE2O, WDR64, CHADL, FRS3, ILKAP, A1BG-AS1,
ANKRA2, COBLL1, PPM1K, MAPK12, UBE2G1, UBE2L3, RAB42, TNKS, TTBK1, UBE2U, RGS17, MPP2, HPCA, PRKD1, MAPK15, STOML1, QPCTL, GSK3A, DOK7, INPP5K, TBKBP1, UBE2E1, PSD2, RAB39B, LRIT1,
ALG1, TCF7L2, CNKSR2, SHANK2, IGDCC3, IGHV3-11, RHOBTB3, CBLN4, PPP4C, VPREB1, KIF1A, ACTN2, RASL10A, GDF6, MOSPD1, PLCH1, AIFM1, MAP3K15, DLG2, EIF4E1B, ZNF608, GDF7, KLF9, ARL4C, CFL1,
STK38L, RAP1A, ATXN2L, UBE2N, RALA, NELFA, EIF4G3, SCN2A, PAK4, KRAS, SFN, NUMB, LRFN2, CENPA, NUMBL, PAK3, LRFN5, SPNS3, PKP2, CTNNA3, RAB14, PTPRN, UCK1, MCAT, ADCY8,
USP32, RASL11B, UCK2, MAP3K13, ABI3, BIRC7, PTPRR, PP2D1, ACY1, DOK2, LMOD2, DNM3, PRKAA1, SYNJ1, MAP3K5, ABI2, TGFB2, BOLA2B, PPM1B, PDZRN4, TNIP3, RGS16, KLHL5, IQCK, TTN,
CD4, RFXANK, LRGUK, PI4KA, FAIM2, MAP2K4, RXRB, SHC1, GRIP2, PIM3, ALG11, BRD2, KCTD15, PLCH2, ARF5, CDKAL1, TUBB6, DOK4, PTPN9, YWHAZ, JUP, STYXL2, LEFTY1, CDC42, PTPRJ,
PSD, MTIF3, PPP5C, NKPD1, PARD6G, DOK1, FAM120AOS, RHBDL3, PLCD4, SEC23B, WASL, DVL3, ADCY3, FKBP6, BIRC8, MSANTD1, MAPK3, RAD51C, INHBB, EYS, HMGCR, RGS8, UCKL1, UBE2L6, OCRL,
PTPN1, MAPK7, TGFB3, RHOC, TNNI3, COPB2, UBE2D1, SASH1, PFKP, SLC6A1, RIT2, STK40, RAB2B, UBE2C, TNNC1, PPM1G, GPR4, SIPA1, ANKRD60, TRIM23, BIRC3, GNPDA2, ADCY2, FMN1, SF1,
ARF1, ANKHD1, CFL2, SKP1, DNAJC6, GDF1, NGF, FRMPD2, ANKRD45, ALG2, SLC9C2, KIF16B, MYBPC3, ARL6, SALL4, UBE2D4, OPCML, SHANK1, ISYNA1, MAP3K6, ADK, PLCB3, BEND3, ACTL6B, ARF3,
CTNND2, VAV1, RAB39A, FTO, PKLR, MELK, FOXA2, CAMK2B, RXRG, VAPB, DUSP8, PCSK1, RABL2A, GRID2IP, GYS2, PPP2R3C, PTPN7, MAGI3, RND3, NEURL1, FNBP1, RAP1B, DNAJC27, RND2, PLCB2,
RND1, MRTFB, HGS, APC2, DLG5, SAMD5, ATP6V1C2, ARL9, UBE2S, RALGPS1, RPL23A, SLC11A1, PLCB4, PDZD2, PPM1F, IRS1, PPP2CA, IRS2, IL16, GYS1, MAPK6, MYL4, SH3PXD2B, RAB11A, RGS11,
LRRTM3, FMNL1, ARL8A, RAD51B, DVL1, DYRK1A, KIF21A, PRDX3, NSD3, MAPK11, OTUD7A, PPP3CC, SKA1, RASGRF1, FOXA3, EFNB2, ZC3H4, RXRA, ILK, IRS4, DOK3, BMP6, CASKIN1, PROX2, GPRC5B,
PIGA, LDB3, PDP1, HELZ2, PRKDC, ARL17B, PPP3CB, PTPRS, PPP2CB, TMEM160, UAP1, PAIP1, GPN2, MAPK14, ADH1A, RAB4A, BOLA2, STK33, BIRC6, SH2B1, PARD6B, WAS, DSTN, HRAS, ADCY4,
LRIG3, PAK1, KIF11, POLR3A, UGP2, TP53RK, ATCAY, ANKS1B, RGS20, RHOQ, PTPN12, ANO5, PTPN5, KIF5C, INHBA, PIGC, PPP2R3B, LRIG1, LRRIQ3, PHF12, HSP90AA1, DNAJB6, BCDIN3D, INHA, TRIB1,
FKBP15, PPP2R5B, RAC1, ARL5B, PIM1, BMP8B, MEF2A, BMP3, ANKRD24, ECEL1, PDPK1, GTF3A, DIRAS2, RGS18, DUSP26, EIF4EBP2, PTPRM, NTF3, FABP3, MTCH2, INPP5J, RAC3, PLCE1, RRAD, PDK4,
TAF7, ARL10, MAP3K12, EDN1, INPP5D, TLE4, FANCL, PTPRD, DOK5, PKM, ARL17A, NHERF4, KIAA1614, MAPK13, AXIN1, LEKR1, RHOD, TFAP2A, CA7, INPP5B, MAPK1, TSSK4, MYD88, LRRC39, HOXB5,
CALN1, RAP2B, RGS19, INHBC, LLGL1, RHOT2, PARD3B, TMPRSS11D, CAMKK1, STXBP5, GRAP2, ETV5, VAV3, GDF5, ANKRD65, POC5, MC4R, HUNK, TRA2B, EFNA1, NEURL1B, RBFOX1, UBE2Z, BIRC5, EDA,
BPTF, EARS2, SYN2, GFI1, CBLC, BRD3, INPPL1, RAP2C, PTPRN2, BMP5, DERL2, PPM1L, MSRA, PDP2, ZFYVE1, PPM1E, FKBP10, KLHL32, SMG1, RHOG, DLG4, NMRK2, DVL2, FKBP1B, RHOB,
RPL10L, NIM1K, NCBP1, PTPN4, CENPW, SYNJ2, GDF11, LRRC3B, IGF1, TAB1, TWF1, SLC33A2, GIPR, SASH3, CASK, ABCC6, HIPK4, ANK2, PTPRC, RERG, PFKM, GATA4, FRAT2, LONRF2, RASL12,
PPEF1, RNASEL, RTEL1, YWHAB, RERGL, BMP4, WDPCP, FITM1, KIF5A, GIPC2, HSPA5, CHKB, VAV2, SEC16B, CPLANE2, PTPRF, ACTC1, PTPN6, ELP3, REM2, SMPX, PI4KB, PTBP2, PPP2R5A, RGS10,
RHOH, DLL4, RNPS1, CSNK2B, SCN5A, RIT1, UBE2B, RHOU, PLCD1, PDZK1, FKBP11, INHBE, ARHGAP27, LRTM2, ANKAR, PTPRK, RAD51D, SCNN1B, DAB1, EIF4G1, LINGO2, CERS1, TGFB1, TSSK3, CLIP4,
ZNF622, CALM1, DOK6, CHN1, CTSE, BCAT2, SORBS1, IGHV3-15, IGLL5, INTU, STXBP5L, PLCG2, RASD2, KDM6B, PPP3CA, GDF10, TNNT2, BCAT1, SLC39A8, PPM1A, CRYAB, ATAD2B, GRB2, CAMK2D, IRGC,
ARF4, ADH4, RRAS2, PAG1, DHODH, ATP7B, CHRM1, NCOA7, RESP18, RPL10, CLEC2L, TMEM18, EFNA4, SHC4, ARL8B, HTR5A, PIK3C2A, AXIN2, KCNIP2, RASD1, CECR2, UBE2K, KIF2B, PLCL2, MTOR,
PTPN23, PTPN2, PTPN11, GPR61, ACTA1, MYL2, NAP1L5, UAP1L1, AP3S2, RGS13, STXBP6, CRKL, PLCL1, RHOBTB2, FHL1, OLFM4, PPP2R5C, RABL2B, ALG1L2, EFNA5, PTPRA, WDR25, IGHV3-43D, RGS1, POMC,
MAP2K2, ITSN2, ARL4D, RHOT1, TSSK2, RRAS, RCSD1, LRRTM1, INSIG2, PTPRQ, PPP6C, FAM110B, FKBP7, INPP5E, RGS7, FBXO4, MYH7, RAB4B, PRKAA2, ARL14, ERAS, KIDINS220, HSPBP1, ARL4A, EIF4G2,
PTPRB, HSPB7, RASL10B, BMP8A, SH3GL2, ANKRD1, RAD51, FKBP8, LRRC53, TFAP2B, ARL13B, CDC34, BRD4, PTPRO, ABLIM1, GOPC, KDM6A, TSSK6, PLN, GRIP1, CBL, SLC8A1, RAB25, IGHV4-38-2, PTPN18,
VRK1, TICAM2, TMOD2, PNMA8B, RPL27A, MIB2, VAPA, RASL11A, BMP10, GFI1B, PTGFR, PIK3C2G, RAC2, PPP2R5E, TBX5, CALM3, DYRK1B, DIRAS1, SH3PXD2A, UBE2E3, HSP90B1, ABI1, XIAP, MOSPD3, RAP2A,
VPS35, WDR38, OXSR1, ATF7IP, SMYD1, RGS5, BIRC2, GAK, MAP2K1, MSTN, RGS21, GEM, SHC2, TRAF7, UBE2W, PATJ, RPS27A, TRRAP, BMP7, MYL7, GDF9, PIK3C2B, ROBO3, HSP90AB1, RHOV,
PTPRU, PPP2R3A, HSPG2, CD40, CBLB, ARL15, USH1C, MYSM1, UBE2R2, LDLRAD1, CENPE, FPGT, VSNL1, KIF1B, ARF6, TAF7L, UBE2T, GATA6, NAP1L3, NHERF2, TTLL9, PHLPP2, TRIB2, PTPRT, SLCO1B7,
FRS2, LNX1, TRAP1, REM1, CTNNB1, EFNB1, RPGR, FKBP14, DAAM2, SDCCAG8, PTPRE, PIDD1, BRDT, PIK3C3, BMP2, RHOF, SORBS2, PTPRZ1, ANKRD17, CASKIN2, PTPN21, SLC33A1, RHOJ, DERL1, PPP5D1P,
RABGEF1, PPTC7, SPNS1, PTPRG, CYLD, BDNF, NAP1L2, MEF2C, ERLEC1, ZNF33A, MAP2K5, MYH6, SKOR1, VRK2, PPP1CB, INS, PPM1D, ARL5A, YWHAE, SLC35B4, RHEBL1, HIRIP3, EFNB3, LCA5, LCE1A,
FKBP1A, PTPN14, CHKA, PTPN3, LLGL2, LRIT3, RALB, RGS3, NSF, SYNJ2BP, CRK, AMH, ETNK1, SPHKAP, PPP1CA, PPM1N, RGS14, ARL3, CALB2, KCNIP1, ALG1L1P, FKBP4, HSPB3, HPCAL4, RGS2,
FRAT1, FKBP9, UBE2E2, DIRAS3, UBE2D2, PAK2, NHERF1, APC, ARL16, RGS6, ZNF33B
